Organism: Homo sapiens
Source: Harmonizome dataset GAD Gene-Disease Associations
Set type: disease
Association: gene-disease associations curated from genetic association studies
Measurement: genetic association by data aggregation from genome-wide association and other genetic association studies

Genes (19):
CYP1B1, CYP19A1, COMT, SHBG, DBH, CYP17A1, CALCR, CASR, PGR, CYP11B2, DIO2, HTR2C, HSD17B2, THRB, ESR1, TSHR, DRD4, HTR3A, ESR2

Gene set: hormone disturbance
disease cluster belonging to disease group metabolic (Genetic Association Database)
